# focal nonepidermolytic palmoplantar keratoderma 2

Organism: Homo sapiens
Source: Rat Genome Database disease ontology annotations
Evidence codes: IAGP association of genotype and phenotype

A focal nonepidermolytic palmoplantar keratoderma that has material basis in heterozygous mutation in the TRPV3 gene on chromosome 17p13.2.

Genes annotated directly (1):
- TRPV3 (transient receptor potential cation channel subfamily V member 3): IAGP from OMIM; IAGP from ClinVar PMID:25741868; IAGP from ClinVar PMID:28492532

Identifier: DOID:0111711
Synonyms: FNEPPK2
Parent terms: is a autosomal dominant disease; is a focal nonepidermolytic palmoplantar keratoderma
